NKX23
Homo sapiens, ChEA3, GTEx co-expression library

Content: the 300 genes whose expression follows the factor's most closely across GTEx samples

Co-expressed genes (299):
LINC01475 MAB21L2 HOXB-AS3 HAND1 SMIM28 NKX3-2 NTSR1 SAXO6 TACR2 PLA2G2C HAND2-AS1 FOXP2 LINC02135 GLP2R TIPE1 HAND2 NPY4R HOXB3 FENDRR GALR2 BMP3 ZACN KIZ NT5DC3 CHRM2
GJC1 PDE9A FOXF1 ROR2 VIP TBC1D1 ARHGEF18 LINC01798 LIMS2 HOXD13 SCN11A MID1 TSPAN11 LINC01797 ACTG2 LBR ANKFY1 GREM2 SERTAD4-AS1 ATP2B4 MYL6 SEMA3A PGM5-AS1 BAG2 OLFML2A
PTGFRN TES HEPH TLX1 PHOX2B HMCN2 MYLK PLEKHO1 EMILIN1 MLXIP CDK8 TLX1NB CNN1 SPOP CCL11 KLHL23 HOXB5 CCDC9B BTC STAB2 RNF150 PDE3B GUCY1A1 SMTN HOXB4
PGM5 LRRC3-DT P3H2 TSPAN2 PNCK PRPH CACNA1C LINC01082 HOXD12 ILK ZNF775 PTBP2 JCAD MRGPRF SAE1 DCHS1 SSC5D LINC02138 PIEZO1 RAB23 ITGA1 RASSF3 FBXL22 STAB1 RGS10
OR5AK2 DPT CCL24 CCM2L RRP8 CD163L1 C1QA C1orf220 SYNM TLX2 TOX CXCL13 SEPTIN9 GSDMD HOXD11 ABL1 PDLIM7 C1QC CD5L LINC01470 EHBP1L1 C1QB HOXA11-AS PTGS1 CACNA1H
FZD7 HLX CCDC69 SYDE2 SPIC NXN KCNMA1 ACKR5 SVIL KCNQ4 ADAMDEC1 GALNT12 EXOC3L1 LINC01799 HOXA13 TGFB1I1 CSRP1 SLFN13 FXYD6 LINC02405 PDZRN4 USP3-AS1 TNFRSF14 FCRL2 SUPT20HL1
NSMCE4A HDAC4 TEAD3 INPPL1 EML1 ATF4 JCHAIN PLA2G4A SLC5A7 MEIS1 STON1 FGD2 LINC02260 PPP1R12B CALHM6 DES ATP2A3 DCP1B UBA7 TMTC2 HOXB2 RAP1A GDPD2 VCAM1 SCN9A
PPP1R12C C3orf80 SEMA3C DENND2B MFHAS1 STON1-GTF2A1L MYO7B LILRB5 ARHGEF25 MYOCD GLB1L2 KCNMB1 NRP2 PBX3 MUS81 MTHFD2P1 HOXB6 ENGASE MADCAM1 LINC01581 SRF NIBAN3 NME4 DIP2C-AS1 MORN5
ADAM19 MS4A7 CSF1R SLMAP TEP1 COL24A1 LRIG1 CHMP7 BMPR1A PFN1 MPEG1 GOLPH3 UBE2Q2 LINC00682 KCNH2 MYH11 ZBTB26 CD19 PTPN18 P2RY6 SRSF7 RTP4 PPARGC1B TMEM252 ZNF652
HTR3A TRIOBP FZD8 ARRDC4 NFATC2IP SEPTIN6 MASP1 MEIS2 LINC01781 CD72 ZNF219 LINC00582 SUPT20HL2 TRAF5 TNRC18 LINC00926 LRCH2 PARP15 INAFM2 USP12 WFDC1 BANK1 TNFSF15 KANK2 ADAM33
CAMK2G FCRL1 METTL24 PARP10 TMEM35A CAB39L LINC02461 GDNF UBXN10 ITGAD CNGA3 PTCHD1 SATB1 STAT6 CPT1A PTPRH LIPI CALD1 NOX5 PRICKLE2 MAP3K14 SYT10 FZD5 SF3B1 PDZRN3
MYL9 RFX5 TAB2 UBP1 GTF2A1L EPHA7 SLC4A7 PARVA PTGR3 HDAC1 GSAP TAPBP LINC01778 P2RX5 SETD1B TMC8 MED22 CABP4 LINC01537 ABCA9-AS1 PLXNB3 TSPEAR-AS1 NOS3 FNDC1
